Organism: Homo sapiens
Source: DGIdb

Targets (7):
- AKT1 (AKT serine/threonine kinase 1): DTC
- STAT3 (signal transducer and activator of transcription 3): DTC
- AR (androgen receptor): DTC
- KEAP1 (kelch like ECH associated protein 1): inhibitor; ChEMBL
- PPARG (peroxisome proliferator activated receptor gamma): inhibitor; ChEMBL, GuideToPharmacology
- NFE2L2 (NFE2 like bZIP transcription factor 2): inhibitor; ChEMBL, DTC
- IKBKB (inhibitor of nuclear factor kappa B kinase subunit beta): inhibitor; ChEMBL

Compound: BARDOXOLONE METHYL
